Disease: seizures-scoliosis-macrocephaly syndrome
Species: Homo sapiens
Database: GenCC gene-disease validity submissions
Identifier: MONDO:0014731

Genes (1):
- EXT2 (exostosin glycosyltransferase 2): limited (autosomal recessive, Ambry Genetics); strong (autosomal recessive, Labcorp Genetics (formerly Invitae)) PMID:26246518 PMID:30075207; supportive (autosomal recessive, Orphanet) PMID:26246518; strong (autosomal recessive, PanelApp Australia)
